TCF3 (transcription factor 3) (part 2 of 7)
Homo sapiens, UniBind robust binding sites

Method: ChIP-seq peaks with a well-placed motif match, within 1000 bases of a transcription start site; from most of the collection's experiments

Genes with a site, most supported first, continued:
ZFP3, ZFP3-DT, RABEP1, NUP88, RPAIN, C1QBP, DERL2, MIS12, LOC122526780, TXNDC17, KIAA0753, MED31, C17orf100, BCL6B, ELP5, CTDNEP1, GPS2, ACAP1, TMEM95, CHRNB1, ZBTB4, TNFSF13, AC016876.3, CD68, SHBG,
SAT2, CHD3, GUCY2D, MIR4521, AURKB, RANGRF, KRABD2, AC135178.4, RPL26, ENSG00000263809, ENSG00000288750, MYH10, PIK3R5, PIK3R5-DT, USP43, AC118755.2, GAS7, MAP2K4, RPL21P122, AC005277.2, HS3ST3B1, ENSG00000251537, AC005324.5, TTC19, ZSWIM7,
LINC03227, FLCN, ENSG00000264187, MIEF2, SHMT1, AC115989.1, SPECC1-DT, KSR1, BLTP2, TRAF4, FAM222B, FLOT2, AC024267.6, ABHD15, ANKRD13B, AC023389.1, RNF135, AC138207.4, RAB11FIP4, ENSG00000278977, RPL23, SNORA21, RPL19, ENSG00000265460, ORMDL3,
LRRC3C, AC090844.2, GSDMA, RARA, CCR7, SMARCE1, AC073508.3, KRT42P, FKBP10, NKIRAS2, DNAJC7, TUBG1, RETREG3, VAT1, BRCA1, NBR1, ENSG00000267002, TMEM106A, HROB, UBTF, AC003102.1, ENSG00000288877, AC003043.1, GRN, ITGA2B,
ENSG00000233483, ENSG00000267278, ENSG00000262879, KPNB1, KPNB1-DT, NFE2L1, NFE2L1-DT, CBX1, ABI3, GNGT2, ZNF652, ZNF652-AS1, AC091180.3, H1-9P, XYLT2, RSAD1, CACNA1G, NME1-NME2, NME1, UTP18, C17orf67, SCPEP1, AKAP1, AC015813.4, MKS1,
LOC105371841, TSPOAP1, RAD51C, ENSG00000278863, TUBD1, RPS6KB1, LOC100996660, AC025048.7, PPM1D, MAP3K3, LIMD2, ENSG00000279369, SMARCD2, ERN1, ENSG00000289957, SNORD104, SNHG25, SNORA50C, ENSG00000281311, POLG2, LRRC37A3, GNA13, RGS9, CEP112, BPTF,
AC005332.4, ENSG00000290793, PRKAR1A, KCNJ2, KCNJ2-AS1, ENSG00000227036, CD300C, MRPL58, KCTD2, ATP5PD, NUP85, MIF4GD, MIF4GD-DT, GALK1, H3-3B, TRIM65, AC087289.2, MRPL38, ACOX1, TEN1, TEN1-CDK3, MIR636, LOC105371899, ENSG00000280122, SNHG20,
SCARNA16, MIR6516, TMC6, SYNGR2, USP36, TIMP2, C1QTNF1, CBX2, ENSG00000279259, SLC26A11, SGSH, RNF213, LOC400627, TEPSIN, NDUFAF8, PDE6G, AC139530.1, ENSG00000262660, MRPL12, SLC25A10, PCYT2, SIRT7, AC132938.2, NARF, NARF-AS2,
FN3K, TYMS, AP001178.1, ENSG00000176912, NDC80, METTL4, CBX3P2, MYL12B, MYL12-AS1, NDUFV2-AS1, AFG3L2, PSMG2, CEP76, PTPN2, MIB1, RBBP8, AC090912.1, MIR4741, RMC1, TRAPPC8, AC009831.1, FHOD3, ATP5F1A, ARK2N, SMAD2,
ENSG00000267764, DYM, CXXC1, SNORA37, TCF4, FECH, SEC11C, RELCH, PIGN, TNFRSF11A, AC064801.1, PHLPP1, BCL2, AC022726.2, SERPINB8, LOC105372165, CYB5A, ENSG00000266256, MBP, ENSG00000286186, TPGS1, ENSG00000266933, TMEM259, RNU6-2, ABCA7,
NDUFS7, DAZAP1, ATP8B3, REXO1, ADAT3, SCAMP4, AP3D1, PLEKHJ1, MIR6789, PEAK3, LINGO3, GNA15-DT, S1PR4, ENSG00000289471, FZR1, MFSD12, AC005786.2, APBA3, MRPL54, DAPK3, YJU2, ENSG00000280247, DPP9, FEM1A, AC005523.1,
TICAM1, CATSPERD, LONP1, VMAC, ENSG00000267314, ENSG00000284490, SLC25A23, TUBB4A, GPR108, MIR6791, TRIP10, VAV1, STXBP2, AC008763.1, MCEMP1, ENSG00000269711, FCER2, TIMM44, AC010336.8, CERS4, NFILZ, ZNF558, MBD3L1, FBXL12, UBL5,
SHFL, P2RY11, EIF3G, S1PR2, ENSG00000167807, FDX2, PDE4A, KANK2, ENSG00000267082, RAB3D, CCDC159, TMEM205, ZNF653, ENSG00000267477, ZNF627, ZNF441, ZNF799, ENSG00000268744, AC010422.2, GNG14, AC018761.4, TNPO2, TRIR, MIR5684, RNASEH2A,
SYCE2, MIR5695, CALR, DAND5, AC011446.3, MISP3, ASF1B, ADGRL1-AS1, DNAJB1, TECR, ADGRE2, RASAL3, AC008764.5, HAUS8, OCEL1, ABHD8, GTPBP3, BST2, BISPR, MVB12A, AC010319.3, AC010319.5, COLGALT1, FCHO1, ENSG00000273654,
RAB3A, PGPEP1, GDF15, SSBP4, UPF1, SLC25A42, ENSG00000213999, ENSG00000259242, AC005394.1, ZNF507, ENSG00000289378, ZNF181, AC020910.5, MAG, IGFLR1, PROSER3, TBCB, ZNF382, ZNF420, AC010632.1, ZNF540, SIPA1L3, KCNK6, PSMD8, EIF3K,
SARS2, ENSG00000268510, LRFN1, GMFG, SAMD4B, AC011445.2, ZFP36, PLEKHG2, PSMC4, MAP3K10, AKT2, SERTAD3, SERTAD3-AS1, BLVRB, SPTBN4, COQ8B, HNRNPUL1, TGFB1, EXOSC5, BCKDHA, DMAC2, ARHGEF1, RABAC1, ATP1A3, ENSG00000285505,
MIR4323, DEDD2, CIC, MEGF8, ENSG00000213904, PHLDB3, IRGQ, ZNF576, SRRM5, ZNF428, TOMM40, ENSG00000267282, AC005757.1, TRAPPC6A, BLOC1S3, FOSB, EML2-AS1, SIX5, ENSG00000279161, DACT3, DACT3-AS1, SLC1A5, NPAS1, BBC3, TMEM143,
LMTK3, DBP, PPP1R15A, NUCB1-AS1, PIH1D1, FLT3LG, ENSG00000273189, MIR150, AKT1S1, TBC1D17, NAPSA, ENSG00000142539, SPIB, MYBPC2, GARIN5A, EMC10, NKG7, ENSG00000269181, ZNF321P, ZNF160, ZNF331, MYADM, HSPBP1, ZNF581, CCDC106,
ZNF444, ZNF8-ERVK3-1, ZNF8-DT, ZNF8, ZNF837, ZNF324B, ZNF446, AC012313.7, SLC27A5, ZBTB45, CHMP2A, MZF1, TMEM18, TRAPPC12, ADI1, LOC124907725, ENSG00000236790, ITGB1BP1, CPSF3, ENSG00000243491, HPCAL1, SLC66A3, RHOB, ENSG00000290108, ATAD2B,
UBXN2A, ITSN2, SELENOI, EIF2B4, SNX17, CCDC121, GPN1, BABAM2, RBKS, GALNT14, SPAST, SLC30A6, SLC30A6-DT, STRN, CDC42EP3, RMDN2, ATL2, HNRNPLL, SRSF7, GEMIN6, ENSG00000227028, AC010883.3, LINC01126, LRPPRC, ENSG00000288707,
PREPL, CAMKMT, EPAS1, SOCS5, ENSG00000222005, TTC7A, MCFD2, MSH6, ERLEC1, ENSG00000115239, SPTBN1, RPS27A, CLHC1, PPP4R3B, BCL11A, AHSA2P, COMMD1, UGP2, ENSG00000289943, VPS54, SERTAD2, SLC1A4, SPRED2, VTRNA2-2P, ETAA1,
LINC01829, PPP3R1, PLEK, ENSG00000203395, APLF, FBXO48, LINC01888, LINC01890, GMCL1, MXD1, C2orf42, PRADC1, CCT7, ALMS1, ENSG00000285068, TPRKB, MTHFD2, C2orf81, WBP1, MRPL53, HTRA2, GCFC2, AC005034.6, AC022210.2, PARTICL,
MAT2A, GGCX, POLR1A, PTCD3, RNF103, RPIA, IGKC, IGKV4-1, ENSG00000288960, FAHD2A, ITPRIPL1, SEMA4C, UNC50, COA5, AFF3, PDCL3, IL1R1, SLC67A2, TMEM182, TGFBRAP1, UXS1, POLR1B, PSD4, ENSG00000234174, ENSG00000226856,
RALB, RNU4ATAC, ENSG00000265451, NIFK-AS1, BIN1, AC068282.2, MIR4783, POLR2D, UGGT1, ENSG00000289982, VMA22, IMP4, CCNT2, ENSG00000224043, R3HDM1, ZRANB3, MCM6, DARS1-AS1, CXCR4, ENSG00000276706, MMADHC, MMADHC-DT, RBM43, NMI, RIF1,
ARL5A, ARL6IP6, GPD2, ERMN, MARCHF7, AC009961.1, LY75, LY75-CD302, IFIH1, GALNT3, AC009495.3, TTC21B, XIRP2, DHRS9, GAD1, AC007405.2, DCAF17, METTL8, HAT1, AC078883.2, CIRSR, SCRN3, IFT70B, CHROMR, ITGA4,
NCKAP1, AKAP19, INPP1, NEMP2, NEMP2-DT, GLS, STAT1, DNAH7, ANKRD44, ENSG00000225979, MOB4, ENSG00000284084, ENSG00000290905, CFLAR-AS1, CASP8, ABI2, AC080075.1, RAPH1, CD28, IDH1, IDH1-AS1, PIKFYVE, KANSL1L, AC006994.2, IKZF2,
AC079610.1, BARD1, SNHG31, TMBIM1, CTDSP1, AC021016.3, RNF25, STK36, WNT10A, ANKZF1, ATG9A, DOCK10, RHBDD1, ITM2C, AC017104.1, AC017104.3, NPPC, EIF4E2, TIGD1, MIR5001, HJURP, ESPNL, CAPN10, CAPN10-DT, CSNK2A1,
SRXN1, FKBP1A, ENSG00000274322, MIR6869, DDRGK1, DNAAF9, ATRN, AP5S1, MAVS, SLC23A2, TMEM230, PCNA, GPCPD1, TMX4, ENSG00000229766, AL050403.2, JAG1, DSTN, SNX5, MGME1, KAT14, PET117, SEC23B, CFAP61, CRNKL1,
ENSG00000278041, THBD, LINC01431, ACSS1, ENTPD6, HM13-AS1, ID1, ABALON, TTLL9, COMMD7, ENSG00000285382, CHMP4B, ZNF341-AS1, RALY-AS1, RBM39, ENSG00000289872, SCAND1, EPB41L1, RAB5IF, VSTM2L, SLC32A1, MYBL2, AL021578.1, ZNF335, SLC35H1,
ELMO2, OCSTAMP, ENSG00000224565, NCOA3, SNAI1, ENSG00000231265, AL161937.1, LINC01275, ADNP, ZFP64, ZNF217, RAE1, RBM38, ENSG00000218018, ENSG00000124097, ENSG00000215440, GNAS, ATP5F1E, ENSG00000289837, PRELID3B, LSM14B, ENSG00000289236, PSMA7, MTG2, ENSG00000289537,
CABLES2, SLCO4A1, NTSR1, DIDO1, ENSG00000272259, ENSG00000225978, HAR1B, ENSG00000274915, MIR124-3, PTK6, HELZ2, STMN3, TNFRSF6B, AL121845.4, LIME1, TPD52L2, ENSG00000290226, UCKL1, SAMD10, C20orf204, TCEA2, USP25, MIR155, APP, APP-DT,
HEMK2, LTN1, CCT8, SYNJ1, PAXBP1-AS1, SON, ENSG00000237945, RCAN1, ENSG00000288711, ENSG00000159216, DOP1B, MORC3, AP000692.2, CLDN14-AS1, ENSG00000289221, PIGP, TTC3, AP001432.1, PSMG1, BRWD1, ENSG00000255568, MX2, C2CD2, ZNF295-AS1, RSPH1,
RSPH1-DT, SLC37A1, NDUFV3, AP001046.1, LINC01679, PDXK, AATBC, TRAPPC10, ENSG00000289009, ITGB2-AS1, AL844908.2, SLX9, LINC01547, ADARB1, AP001476.2, LSS, MCM3AP-AS1, C21orf58, PCNT, TMEM121B, BCL2L13, HIRA, UFD1-AS1, C22orf39, ENSG00000289960,
TANGO2, KLHL22, AC007731.3, SNAP29, PI4KA, PPIL2, YPEL1, IGLVI-70, IGLV7-46, AP000345.2, ZNF70, SRRD, CRYBB1, MIAT, AP1B1, ENSG00000290778, THOC5, OSM, PES1, TCN2, SMTN, ENSG00000213888, PRR14L, FOXRED2, MPST,
TST, CYTH4, MFNG, LGALS2, PICK1, CBY1, FAM227A, JOSD1, SUN2, NPTXR, CBX6, AL031590.1, SYNGR1, ATF4, RBX1, RANGAP1, SREBF2, CENPM, LINC01315, PACSIN2, MCAT, PARVB, PRR5, ENSG00000231711, GRAMD4,
TBC1D22A, AL022328.3, HDAC10, PPP6R2, SCO2, CIMAP1B, KLHDC7B, TRNT1, ITPR1, ITPR1-DT, BRPF1, GHRL, CAND2, SLC6A6, CAPN7, COL6A4P1, HACL1, BTD, C11orf98P3, RPL15, NKIRAS1, NEK10, AC099535.2, OSBPL10, CRTAP,
UBP1, PDCD6IP, PDCD6IP-DT, DLEC1, ACAA1, OXSR1, GORASP1, TTC21A, ENSG00000284669, LOC105377035, AC092053.6, MYRIP, SEC22C, ZBTB47, TCAIM, AC104187.1, ZNF852, KIAA1143, KIF15, LIMD1, LZTFL1, MAP4, SHISA5, UQCRC1, ENSG00000228350,
NCKIPSD, WDR6, GPX1, INKA1, GNAI2, LINC03143, SEMA3B, TUSC2, RASSF1, MAPKAPK3, DOCK3, MIR4787, PCBP4, GLYCTK, PBRM1, TASOR, ARHGEF3, APPL1, HESX1, DENND6A, DENND6A-DT, RPP14, HTD2, KCTD6, AC116036.2,
PTPRG, PSMD6, SUCLG2-DT, FOXP1, LINC00877, AC112219.2, C3orf38, EPHA3, ST3GAL6, DCBLD2, AC091212.1, ENSG00000184220, CBLB, ENSG00000288848, IFT57, CD200R1L, GTPBP8, AC074044.1, ATP6V1A, NAA50, AC108693.2, IGSF11, ARHGAP31, POLQ, HCLS1,
GOLGB1, ENSG00000288868, FAM162A, ENSG00000242531, HSPBAP1, SLC49A4, PDIA5, SNX4, SLC41A3, SLC41A3-AS1, ZXDC, RPN1, RAB7A, HMCES, AC137695.3, ENSG00000206417, TMCC1, LINC02014, DNAJC13, ENSG00000214301, TOPBP1, ENSG00000291042, MSL2, PCCB, NCK1,
NCK1-DT, ARMC8, FAIM, PIK3CB, GK5, DIPK2A, PLSCR1, HPS3, ENSG00000240216, PFN2, SERP1, SELENOT, ERICH6, ERICH6-AS1, ENSG00000289005, ENSG00000289885, AC117394.2, PLCH1, SLC33A1, ENSG00000284952, LOC105374174, GMPS, ENSG00000240875, LEKR1, IL12A,
PPM1L, LRRC34, LRRIQ4, GPR160, RNU4-38P, ECT2, PIK3CA, PIK3CA-DT, USP13, LAMP3, KLHL24, YEATS2, ABCC5-AS1, DVL3, AP2M1, ABCF3, ETV5, GPS2P2, CCDC50, ATP13A3, ENSG00000233058, TMEM44, ENSG00000229334, XXYLT1-AS2, RN7SL36P,
ACAP2, TFRC, PCYT1A, DYNLT2B, TM4SF19-AS1, ENSG00000272741, ZDHHC1P1, ENSG00000232065, PIGX, CEP19, PAK2, MELTF, ZNF721, ENSG00000273179, MAEA, TACC3, TMEM129, LETM1, TNIP2, HTT, RGS12, DOK7, LYAR, ZBTB49, STX18,
STX18-AS1, ABLIM2, SLC2A9-AS1, ZNF518B, ENSG00000287154, BOD1L1, MIR5091, FBXL5, CD38, PI4K2B, ZCCHC4, RBPJ, TBC1D19, STIM2, ARAP2, PGM2, UGDH, UGDH-AS1, RHOH, AC095057.2, ATP10D, ENSG00000286294, TEC, FRYL, OCIAD1,
USP46, USP46-DT, CHIC2, ENSG00000287534, CEP135, POLR2B, NOA1, IGFBP7, IGFBP7-AS1, AC111197.1, RUFY3, DCK, CNOT6L, ENSG00000289379, BMP2K, ANTXR2, BMP3, SCD5, HPSE, HELQ, MRPS18C, AFF1, C4orf36, NUDT9, RNU6-112P,
HERC6, METAP1, H2AZ1, ENSG00000245322, BANK1, SLC39A8, ENSG00000224207, TIFA, CAMK2D, BBS12, ENSG00000224786, MFSD8, ABHD18, LARP1B, ANAPC10, ABCE1, ENSG00000285713, SMAD1, LRBA, TMEM154, TRIM2, ENSG00000288637, TMEM131L, MSMO1, SH3RF1,
CLCN3, GALNT7-DT, AGA, IRF2, IRF2-DT, AC099343.4, CENPU, ACSL1, ENSG00000286256, UFSP2, CFAP96, SORBS2, LRRC14B, EXOC3, ENSG00000221990, ENSG00000225138, TERT, LINC02236, LINC02226, MIR4458HG, AC091965.1, LOC100419318, MARCHF6, ANKRD33B, RETREG1,
AC022113.1, SUB1, RAI14, AC025754.1, RIMOC1, NNT, ENSG00000248092, EMB, PARP8, ENSG00000289056, PELO-AS1, ARL15, ENSG00000288957, ENSG00000248727, SETD9, SMIM15, ENSG00000251279, ENSG00000269961, ERBIN, SREK1, AC025442.1, MAST4, PIK3R1, AC093523.1, CCNB1,
AC010273.2, CENPH, ENSG00000280187, MAP1B, ENSG00000285804, PTCD2, MRPS27, ENSG00000288883, HEXB, ENSG00000271714, FAM169A, CERT1, POLK, PDE8B, LHFPL2, HOMER1, ZFYVE16, ENSG00000289317, FAM151B, FAM151B-DT, ZCCHC9, SSBP2, ATG10, RASA1, CCNH,
ENSG00000285190, MEF2C-AS1, CETN3, CETN3-AS1, LYSMD3, LUCAT1, SLF1, KIAA0825, AC025766.1, GPR150, RFESD, RHOBTB3, GLRX, GGCTP1, ELL2, AC104123.1, RIOK2, AC008883.3, RGMB, ST8SIA4, ENSG00000289912, SLCO4C1, MACIR, FBXL17, ENSG00000286503,
MCC, CCDC112, TICAM2, ENSG00000249249, ATG12, AP3S1, COMMD10, ENSG00000271918, DTWD2, CEP120, ISOC1, ENSG00000197536, ENSG00000283782, IRF1, ZCCHC10, ENSG00000287054, HSPA4, ENSG00000279691, AC113410.4, PPP2CA, ENSG00000270177, XTBD1, PCBD2, ENSG00000279799, DCANP1,
BRD8, KIF20A, CDC25C, ENSG00000120709, ENSG00000289267, EGR1, ENSG00000280987, SNHG4, UBE2D2, WDR55, RELL2, DELE1, ENSG00000249881, PRELID2, CCDC69, CYFIP2, ENSG00000253653, ENSG00000279204, PTTG1, ENSG00000253978, DOCK2, STK10, ERGIC1, LINC01485, SFXN1,
TSPAN17, GRK6, PRR7, DBN1, DDX41, TMED9, B4GALT7, N4BP3, ZNF354A, CANX, LINC01962, EXOC2, ENSG00000271727, GMDS, GMDS-DT, SERPINB1, RIPK1, ENSG00000272277, CDYL-AS1, ENSG00000279368, ENSG00000288860, NEDD9, TMEM170B, PHACTR1, GFOD1,
ENSG00000237786, SIRT5, MCUR1, ENSG00000285639, DTNBP1, MYLIP, ATXN1, ENSG00000229931, ENSG00000289863, ENSG00000286885, RNF144B, MBOAT1, ENSG00000227803, KIAA0319, TDP2, ACOT13, AL133268.2, H4C2, ENSG00000234816, H2BC3, ENSG00000291338, H4C4, H2AC9P, H1-3, H3C7,
POM121L2, ZNF184, AL021918.5, H4C13, H2BC17, H2AC17, ENSG00000226314, ZSCAN31, ENSG00000290051, ZSCAN12, HMGA1, ENSG00000288879, FANCE, KCTD20, PXT1, SRSF3, CDKN1A, DINOL, C6orf89, CMTR1, ENSG00000204110, ENSG00000229559, FOXP4, FOXP4-AS1, USP49,
TAF8, UBR2, CNPY3, ENSG00000287825, DNPH1, TTBK1, ABCC10, TJAP1, ENSG00000231881, SLC29A1, ENPP4, AL035701.1, SMAP1, CGAS, EEF1A1, PHIP, AL356776.2, HMGN3, HMGN3-AS1, BCKDHB, SYNCRIP, ZNF292, KLHL32, FBXL4, PNISR,
ENSG00000228506, ENSG00000289020, PDSS2, OSTM1, SMPD2, PPIL6, FIG4, AK9, SLC22A16, AMD1, FYN, FYN-DT, DCBLD1, CEP85L, TBC1D32, RNF146, EPB41L2, LINC01013, STX7, MYB, LOC124901407, MTFR2, TNFAIP3, ENSG00000237499, HEBP2,
ENSG00000215878, ABRACL, VTA1, NMBR, EPM2A, AL023806.1, STXBP5-AS1, STXBP5, ZC3H12D, GINM1, PCMT1, MTHFD1L, CNKSR3, ARID1B, LOC115308161, ZDHHC14, AL117344.2, AL391863.2, SYNJ2, TMEM181, LINC02901, ACAT2, SOD2-OT1, QKI, SFT2D1,
LOC100289495, ENSG00000249141, RNASET2, WDR27, C6orf120, ENSG00000285733, ENSG00000227508, PSMB1, AC147651.3, DNAAF5, ADAP1, GPER1, INTS1, AC093734.1, BRAT1, ENSG00000287541, RNF216P1, MIR589, AC004895.1, ZNF316, C1GALT1, UMAD1, ENSG00000283549, TMEM106B, ARL4A,
CCDC126, OSBPL3, HOXA-AS3, TAX1BP1, TAX1BP1-AS1, JAZF1, ENSG00000234336, ENSG00000196295, AVL9, BBS9, SEPTIN7, SEPTIN7-DT, GPR141, ENSG00000290149, STARD3NL, STK17A, COA1, UBE2D4, DBNL, ENSG00000288746, ZMIZ2, H2AZ2, UPP1, IKZF1, CHCHD2,
ZNF736, BNIP3P11, ENSG00000239985, CCT6A3P, VKORC1L1, CRCP, ENSG00000290090, TPST1, LOC100996437, BAZ1B, LAT2, CLIP2, ENSG00000287815, POR, MIR4651, STYXL1, MDH2, YWHAG, RSBN1L, SEMA3D, TMEM243, AC003991.1, CLDN12, ENSG00000273299, AC002456.1,
PEX1, RBM48, CASD1, ZNF394, TRIM4, ZSCAN21, GAL3ST4, MOSPD3, GNB2, SLC12A9, SLC12A9-AS1, SERPINE1, SH2B2, FBXL13, DOCK4, ZNF277, IFRD1, SAMTOR, ZNF800, SND1, ENSG00000240790, IMPDH1, NRF1, AC078846.1, COPG2,
AC234644.2, LINC-PINT, AKR1B1, CREB3L2, ZC3HAV1L, RNU1-58P, CUL1, AC005229.4, ZNF398, LOC155060, ZNF767P, ZNF775, KCNH2, ABCB8, ENSG00000239911, LINC01003, XRCC2, UBE3C, DYNC2I1, MCPH1, MCPH1-DT, AGPAT5, ENSG00000249898, C8orf74, MTMR9,
AF131216.4, LONRF1, VPS37A, CNOT7, ASAH1, ENSG00000245281, INTS10, ATP6V1B2, XPO7, REEP4, CCAR2, RHOBTB2-AS1, TNFRSF10A, TNFRSF10A-DT, ENTPD4, CDCA2, PBK, LOC100130612, ZNF395, INTS9, HMBOX1, UBXN8, RAB11FIP1, NSD3, FGFR1,
PLEKHA2, GINS4, NKX6-3, ANK1, KAT6A, ENSG00000271938, ENSG00000289603, IKBKB, IKBKB-DT, MCM4, TGS1, TMEM68, RPS20, SNORD54, ENSG00000253603, UBXN2B, RAB2A, ENSG00000251396, GGH, MTFR1, AC084082.1, ENSG00000285655, MYBL1, CSPP1, COPS5,
ELOC, LY96, PEX2, ENSG00000288756, SNX16, LINC02235, LRRCC1, E2F5, AC011773.1, ENSG00000260493, NBN, TMEM64, LOC124906712, PIP4P2, NDUFAF6, CCNE2, MIR3150BHG, MIR3150A, MIR3150B, AC068189.1, MTERF3, PTDSS1, MTDH, AP002982.2, LAPTM4B,
RPL30, ENSG00000288752, COX6C, AC105328.1, RNF19A, YWHAZ, RRM2B, ENSG00000246263, UBR5, KLF10, LOC101927245, CTHRC1, EBAG9, EBAG9UORF, EIF3H, UTP23, SNTB1, ENSG00000272502, NTAQ1, TMEM65, RNF139, RNF139-DT, NDUFB9, TATDN1, ENSG00000253438,
AC104370.1, PVT1, ENSG00000278324, NDRG1, ZFAT-AS1, ENSG00000276140, ENSG00000277732, AC040914.1, CHRAC1, ENSG00000280326, DENND3, DENND3-AS1, ENSG00000254197, PSCA, TOP1MT, MAFA, PARP10, MIR6846, AC109322.1, MAF1, CATSPERQ, ENSG00000271698, FBXL6, CPSF1, AC233992.3,
TMEM276-ZFTRAF1, SLC33A2, ZNF250, CDC37L1, CDC37L1-DT, JAK2, CD274, UHRF2, KDM4C, ZDHHC21, SNAPC3, PSIP1, CNTLN, SAXO1, RRAGA, CAAP1, C9orf72, CHMP5, BAG1, UBAP2, ENSG00000288949, MYORG, GALT, ENSG00000258728, SIT1,
SPAG8, TMEM8B, HINT2, RNF38, ENSG00000288571, PAX5, ZCCHC7, SLC25A51, PIP5K1B, PRKACG, TJP2, APBA1, AL162412.1, SMC5, ENSG00000268364, ENSG00000289159, CEMIP2, ZFAND5, ENSG00000288865, NMRK1, GCNT1, TLE4, SEMA4D, GADD45G, ENSG00000285907,
ENSG00000289123, CENPP, NOL8, FGD3, CARD19, NINJ1, FAM120AOS, AL161729.2, ERCC6L2-AS1, ERCC6L2, AL133477.2, ZNF510, TDRD7, AL512590.3, XPA, HEMGN, ANP32B, TRIM14, TGFBR1, STX17, ENSG00000255145, NIPSNAP3A, FSD1L, ELP1, ABITRAM,
SUSD1, ALAD, AKNA, FBXW2, B3GALT9, TRAF1, GSN, PTGS1, NEK6, MIR181A2HG, GOLGA1, RALGPS1, SLC2A8, NIBAN2, STXBP1, NAIF1, CIZ1, DNM1, MIR199B, MIR3154, CERCAM, KYAT1, PTPA, AL161785.2, LINC01503,
LOC124900275, NTMT1, ENSG00000288956, GTF3C4, DDX31, GFI1B, GBGT1, ENSG00000285245, SURF4, STKLD1, SARDH, ENSG00000273249, TMEM250, PMPCA, ENTR1, EGFL7, DIPK1B, PHPT1, EDF1, CLIC3, ABCA2, NPDC1, DPP7, LRRC26, ENTPD8,
MIR7114, PNPLA7, STS, TBL1X, ENSG00000288817, TRAPPC2, OFD1, SYAP1, TAB3, RPGR, ENSG00000238123, ENSG00000289570, BCOR, USP9X, SLC9A7, USP11, ZNF41, CFP, ENSG00000283743, ENSG00000279155, KDM5C, MAGEH1, MIR4536-2, MIR4536-1, PJA1,
IGBP1, JPX, ENSG00000274430, ENSG00000276784, FTX, P2RY10, SH3BGRL, HMGN5, TCEAL1, TSC22D3, LHFPL1, DOCK11, LONRF3, SEPTIN6, ENSG00000279601, ZBTB33, BCORL1, EOLA1-DT, EOLA1, ENSG00000241489, CD99L2, ZNF185, ENSG00000224963, IDH3G, SSR4,
HCFC1-AS1, HCFC1, TMEM187, DNASE1L1, TAFAZZIN, FAM3A, IKBKG, ENSG00000272438, NOC2L, PLEKHN1, ISG15, AL645608.1, AGRN, LOC100288175, AL645608.8, C1orf159, MIR200B, TTLL10, AL162741.1, UBE2J2, INTS11, CPTP, AURKAIP1, CCNL2, MRPL20-AS1,
FNDC10, ENSG00000286989, MMP23B, GNB1, FAAP20, SKI, PEX10, PANK4, PRXL2B, ENSG00000289610, ARHGEF16, TPRG1L, AL513320.1, WRAP73, TP73, AL365330.1, C1orf174, LINC01134, RPL22, PHF13, THAP3, DNAJC11, RPL27P3, SLC2A5, GPR157,
BX323043.1, SLC25A33, PIK3CD-AS2, CTNNBIP1, TMEM274P, UBE4B, KIF1B, CENPS, CENPS-CORT, AL139424.1, SRM, NPPB, KIAA2013, TNFRSF8, DHRS3, ENSG00000288927, AC254633.1, TMEM51, TMEM51-AS1, EFHD2, LOC124903852, CTRC, DNAJC16, DDI2, FBLIM1,
ZBTB17, ENSG00000227959, ENSG00000291077, SZRD1, NBPF1, AL049569.1, PADI2, RCC2, ENSG00000290096, ARHGEF10L, IFFO2, SLC66A1, AKR7A2, CAPZB, MICOS10, ENSG00000158747, PLA2G2D, PLA2G2C, UBXN10, HP1BP3, EIF4G3, ECE1-AS1, RAP1GAP, LINC01635, CDC42,
ENSG00000285752, MIR6127, C1QA, TEX46, ENSG00000289014, LUZP1, HNRNPR, E2F2, ID3, MDS2, ELOA, HMGCL, STPG1, NIPAL3, NCMAP, ENSG00000264443, RUNX3, ENSG00000285823, RSRP1, AL031432.3, MAN1C1, PAQR7, STMN1, MIR3917, CEP85,
SFN, TRNP1, WDTC1, ENSG00000224311, GPR3, LOC105376892, FGR, AL445490.1, IFI6, PPP1R8, ENSG00000286433, XKR8, AL512288.1, EYA3, PTAFR, AL353622.2, RCC1, SNHG12, SNORA16A, ENSG00000229388, GMEB1, ENSG00000289291, SRSF4, MATN1-AS1, LAPTM5,
ENSG00000284543, KHDRBS1, CCDC28B, IQCC, ENSG00000224066, MTMR9LP, HDAC1, BSDC1, TSLIG1, RBBP4, FNDC5, TMEM54, TRIM62, ZNF362, AL513327.1, PHC2, ENSG00000233246, ZMYM1, PSMB2, AGO3, AL139286.2, TRAPPC3, MAP7D1, STK40, ZC3H12A,
LITATS1, SF3A3, LINC01343, AL354702.2, RRAGC, RRAGC-DT, MYCBP, HEYL, BMP8B, LOC101929536, LOC130932201, PPT1, ZFP69B, ZFP69B-DT, EXO5, ENSG00000238287, NFYC, ENSG00000272145, KCNQ4, AC119677.1, CTPS1, SCMH1, SCMH1-DT, ENSG00000204060, HIVEP3,
ENSG00000287587, RIMKLA, ZMYND12, PPCS, PPIH, AC099795.1, EBNA1BP2, CFAP57, MIR6733, CDC20, CDC20-DT, PTPRF, ENSG00000236200, ARTN, IPO13, ATP6V0B, ENSG00000285649, SLC6A9, LOC107984948, RNU5D-1, KIF2C, RPS8, AL592166.1, SNORD55, DYNLT4,
BTBD19, ENSG00000290041, RNU5E-6P, EIF2B3, UROD, HECTD3, TOE1, MUTYH, TESK2, ENSG00000288208, GPBP1L1, TMEM69, MAST2, PIK3R3, RAD54L, LRRC41, UQCRH, ATPAF1, EFCAB14, PDZK1IP1, STIL, LINC01562, RNF11, EPS15, NRDC,
ZFYVE9, ORC1, PRPF38A, SHISAL2A, YIPF1, SSBP3, TTC22, AC096536.2, DHCR24, ENSG00000233203, LOC101926907, ENSG00000290013, NFIA-AS1, TM2D1, MIR6068, JAK1, AL513493.1, ENSG00000289394, ENSG00000238139, DEPDC1, DEPDC1-AS1, ANKRD13C, ANKRD13C-DT, CRYZ, TYW3,
RABGGTB, PIGK, ENSG00000289212, MIGA1, RNA5SP21, TTLL7, PRKACB, SAMD13, RPF1, ENSG00000289881, MCOLN2, SYDE2, HS2ST1, SELENOF, LMO4, PKN2, PKN2-AS1, LRRC8B, AL596214.1, HFM1, ENSG00000224093, ABCD3, AC118469.2, F3, ENSG00000288736,
RWDD3, RWDD3-DT, FRRS1, EXTL2, AC104506.1, SLC30A7, DPH5, DPH5-DT, RNPC3, RNPC3-DT, MIR7852, VAV3, ENSG00000226822, AL359258.2, EEIG2, PRPF38B, ENSG00000290126, WDR47, AL356488.2, SCARNA2, SORT1, PSMA5, GSTM1, AL450468.1, CSF1,
AHCYL1, RBM15, RBM15-AS1, LAMTOR5, LAMTOR5-AS1, KCNA2, LRIF1, AL360270.3, DENND2D, DDX20, LOC101928718, ST7L, CAPZA1, MOV10, RHOC, SLC16A1, ENSG00000226419, PHTF1, HIPK1, HIPK1-AS1, ENSG00000233730, MIR548AC, CD58, CD101, MAN1A2,
WDR3, GDAP2, EMBP1, AL592494.2, PEX11B, GNRHR2, ENSG00000289565, ENSG00000287978, ACP6, NBPF11, RNVU1-21, MIR5087, LOC124904411, H2BC21, BOLA1, RPL6P31, RNU2-17P, APH1A, C1orf54, RPRD2, TARS2, FALEC, ENSG00000289457, PSMD4, PI4KB,
AL391069.3, POGZ, MRPL9, OAZ3, S100A1, S100A13, CHTOP, ENSG00000271853, AL162258.2, NPR1, SLC39A1, CREB3L4, AL358472.3, IL6R-AS1, ADAR, ENSG00000289103, ZBTB7B, SLC50A1, RUSC1, RUSC1-AS1, ASH1L, MSTO1, ARHGEF2, ARHGEF2-AS2, SEMA4A,
BGLAP, TMEM79, SMG5, MEF2D, NAXE, AL590666.4, HDGF, ETV3, AIM2, DUSP23, IGSF8, PEA15, DCAF8, CD48, SLAMF7, CD244, PFDN2, NIT1, MIR5187, FCGR2A, FCRLA, DUSP12, ATF6, ATF6-DT, ALDH9A1,
ENSG00000215838, POU2F1, CREG1, RCSD1, AL031733.2, ATP1B1, SLC19A2, Z99572.1, F5, SCYL3, GORAB, GORAB-AS1, ENSG00000231424, METTL13, SUCO, Z97198.1, PRDX6, PRDX6-AS1, DARS2, CENPL, RC3H1, RC3H1-DT, RABGAP1L, RABGAP1L-DT, CACYBP,
LOC105371622, FAM20B, XPR1, KIAA1614-AS1, IER5, ENSG00000289589, NPL, ENSG00000289099, ARPC5, ENSG00000289581, EDEM3, NIBAN1, SWT1, TRMT1L, IVNS1ABP, ENSG00000273004, TPR, ODR4, PTGS2, ENSG00000273129, GLRX2, CDC73, LOC124900414, DDX59, DDX59-AS1,
INAVA, TNNI1, MIR5191, RNPEP, ARL8A, LGR6, ENSG00000214796, ENSG00000231547, TMEM183A, PPFIA4, ENSG00000237379, REN, PPP1R15B, ENSG00000288934, PIK3C2B, ENSG00000225063, RNU6-418P, NUCKS1, SLC41A1, ENSG00000286619, AVPR1B, AVPR1B-DT, RASSF5, DYRK3, DYRK3-AS1,
IL19, ENSG00000271680, C4BPB, CD55, LAMB3, UTP25, HHAT, TRAF5, SLC30A1, ENSG00000288738, PACC1, NENF, LOC105372906, ENSG00000237980, BATF3, NSL1, TATDN3, ANGEL2, RPS6KC1, SMYD2, CENPF, KCTD3, EPRS1, RAB3GAP2, MIA3,
AL929091.1, SUSD4, CAPN2, ENSG00000288999, FBXO28, NVL, DNAH14, LBR, TMEM63A, H3-3A, MIXL1, ENSG00000223282, ITPKB, ENSG00000288674, SNAP47, WNT9A, ARF1, C1orf35, GJC2, IBA57, TRIM11, H2AC25, H2BC26, RAB4A, RAB4A-AS1,
GALNT2, COG2, C1orf198, GNPAT, FSAF1, SPRTN, EXOC8, KCNK1, TARBP1, ENSG00000289057, IRF2BP2, ENSG00000289377, ENSG00000258082, LOC124904559, B3GALNT2, GNG4, LYST, ENSG00000229291, LGALS8-AS1, HEATR1, AL359764.2, OPN3, CHML, EXO1, ENSG00000288723,
CEP170, SDCCAG8, DESI2, SMYD3, TFB2M, CNST, SCCPDH, AHCTF1, ENSG00000227671, ZNF496, ZNF496-DT, ENSG00000289728, GCSAML, SH3BP5L, MIR3124, ZNF672, ZMYND11, GTPBP4, AL359878.1, LOC124902532, ENSG00000229672, AL355303.1, GDI2, AL596094.1, RPL32P23,
PFKFB3-AS1, SDCBPP1, ENSG00000289934, PRKCQ, PRKCQ-AS1, SFMBT2, UPF2, ENSG00000289395, MCM10, SEPHS1, ENSG00000289585, LOC105376429, CDNF, HSPA14, MSANTD7, SUV39H2, ENSG00000272853, MEIG1, FAM171A1, C1QL3, AL353576.1, VIM, STAM, STAM-DT, MALRD1-AS1,
SKIDA1, ENSG00000279631, AL158211.3, LOC124902392, AL513128.3, OTUD1, AL512603.2, ENKUR, THNSL1, LRRC37A6P, ENSG00000282996, BAMBI, SVIL-AS1, LOC105376473, SVIL, MTPAP, LOC124906892, ENSG00000237797, ENSG00000289412, ITGB1, ITGB1-DT, PARD3, CUL2, AL392046.1, PCAT5,
ZNF33A, ZNF37BP, BMS1, ZNF487, RASSF4, TMEM72-AS1, AL353801.3, MARCHF8, NCOA4, SGMS1, LOC105378305, SLC16A9, RHOBTB1, LOC107984236, ARID5B, RTKN2, ADO, EGR2, CTNNA3, SIRT1, ATOH7, DNA2, STOX1, DDX50, DDX21,
SRGN, VPS26A, HK1, NEUROG3, LOC101929021, TYSND1, PPA1, PALD1, SGPL1, ENSG00000289738, ENSG00000289592, DDIT4, DDIT4-AS1, DNAJB12, MICU1, MCU, P4HA1, NUDT13, MRPS16, ENSG00000227540, ANXA7, PPP3CB, PPP3CB-AS1, BMS1P4-AGAP5, GLUD1P3,
BMS1P4, ENSG00000290737, SEC24C, LOC124902453, NDST2, ENSG00000272916, VCL, COMTD1, LRMDA, AC010997.2, RPS24, LINC00856, ZMIZ1, PPIF, ENSG00000224886, SH2D4B, CCSER2, AL844892.2, BMPR1A, AC067750.1, MINPP1, MIR4678, ENSG00000286445, ATAD1, CFL1P1,
PTEN, KLLN, MLDHR, RNLS, ENSG00000289952, CH25H, PANK1-AS1, TNKS2, TNKS2-DT, FGFBP3, FGFBP3-AS1, CPEB3, MARCHF5, MYOF, FRA10AC1, SLC35G1, TBC1D12, HELLS, ENTPD1, CCNJ, ZNF518A, AC021037.1, BLNK, TM9SF3, LCOR,
SLIT1, ENSG00000225850, FRAT2, AL355490.2, RRP12, PGAM1, ZFYVE27, GOLGA7B, GOLGA7B-DT, PYROXD2, GOT1, GOT1-DT, SLC25A28, ENSG00000260475, ERLIN1, CHUK, ENSG00000227492, ENSG00000231188, SCD, HIF1AN, FGF8, NPM3, LDB1, PPRC1, NOLC1,
PITX3, NFKB2, RPS15AP29, TAF5, PDCD11, ATP5MK, CALHM2, ENSG00000234699, SFR1, MIR609, MIR4482, SHOC2, BBIP1, ACSL5, TCF7L2, CCDC186, MIR2110, ABLIM1, FHIP2A, ATRNL1, PDZD8, ENSG00000228485, TIAL1, INPP5F, MCMBP,
WDR11, WDR11-DT, ATE1, ENSG00000226864, NSMCE4A, FAM24B, C10orf88B, PSTK, OAT, LHPP, FAM53B, BCCIP, UROS, AL390236.1, MKI67, LINC01163, MGMT, STK32C, ZNF511, PRAP1, MTG1, CYP2E1, SIRT3, PSMD13, AC136475.3,
ENSG00000288681, MIR210, MIR210HG, TMEM80, AP006621.4, RPLP2, CHID1, TOLLIP, TOLLIP-DT, CTSD, TNNI2, TSSC4, SLC67A1, CARS1, AC108448.3, MRGPRG-AS1, ZNF195, PGAP2, STIM1-AS1, TRIM21, ENSG00000291144, FHIP1B, CNGA4, ENSG00000270435, RRP8,
ILK, TPP1, AC091564.6, OR2AG2, ZNF215, AC087280.2, SYT9-AS1, EIF3F, LMO1, TRIM66, RPL27A, DENND2B, AKIP1, TMEM9B, ENSG00000254860, WEE1, SWAP70, SBF2-AS1, RNF141, IRAG1-AS1, CTR9, LOC124902629, ENSG00000289919, GALNT18, USP47,
FAR1, ENSG00000254791, COPB1, CYP2R1, CALCB, NUCB2, KCNJ11, UEVLD, SPTY2D1, ENSG00000254966, ZDHHC13, HTATIP2, PRMT3, FANCF, LIN7C, BDNF-AS, METTL15, AC110058.1, RCN1, WT1-AS, WT1, DEPDC7, TCP11L1, HIPK3, ENSG00000254537,
CD44, AL138812.1, WEE2P1, RAG2, API5, CD82, PRDM11, SLC35C1, LARGE2, AC116021.1, MDK, CHRM4, CSTPP1, ARFGAP2, MADD, MADD-AS1, SLC39A13, SLC39A13-AS1, AC090559.2, PTPMT1, AGBL2, FNBP4, NUP160, PTPRJ, RTN4RL2,
SLC43A1, UBE2L6, ZDHHC5, FAM111B, ENSG00000289635, AP002358.1, ENSG00000255139, OSBP, AP000640.1, MS4A14, MS4A15, TMEM132A, CD6, LRRC10B, MIR4488, TMEM258, FEN1, MIR611, MIR1908, RAB3IL1, BEST1, FTH1, ENSG00000279491, LINC02733, ASRGL1
